GO term: cytoplasmic translational elongation
Species: Gallus gallus
Database: Gene Ontology annotations
Description: The successive addition of amino acid residues to a nascent polypeptide chain during protein biosynthesis in the cytoplasm.
Identifier: GO:0002182
Parent terms: is a translational elongation; part of cytoplasmic translation
Child terms with annotated genes: rescue of stalled cytosolic ribosome (31); CAT tailing (1)
Aspect: biological process
Evidence codes: IEA electronic annotation

Genes annotated directly (1):
- RPLP2 (ribosomal protein lateral stalk subunit P2): involved in, IEA

Further genes annotated to more specific terms (31):
ABCE1, ANKZF1, ASCC2, ASCC3, CDK5RAP3, DDRGK1, EIF4E2, GCN1, GIGYF2, KLHDC10, LTN1, MRPL58, MTRES1, MTRFR, NEMF, PELO, RACK1, RCHY1, RNF14, RNF25, SAYSD1, SKIV2L, TCF25, TRIP4, TRNT1,
TTC37, UFL1, UFSP2, USP10, WDR61, ZNF598
